Severe Congenital Liver Disease
Rattus norvegicus, Rat Genome Database disease ontology annotations

An autosomal recessive disorder characterized by the onset of progressive hepatic dysfunction usually in the first years of life. Caused by homozygous or compound heterozygous mutation in the FOCAD gene on chromosome 9p21.

Identifier: DOID:9005712
Synonyms: FOCAD deficiency; FOCAD-RELATED CONDITION; SCOLIV
Parent terms: is a liver disease
Evidence codes: ISO sequence orthology

Genes annotated directly (1):
- Focad (focadhesin): ISO from OMIM; ISO from ClinVar PMID:16199547
